# emodin

Organism: Homo sapiens
Source: DSigDB
Evidence: PubChem bioassay activity

Targets (31):
- AHR (aryl hydrocarbon receptor): Potency 5.9739 uM; AhR Potency (uM) 8.43835 uM; AhR Potency (uM) 14.2208 uM; Potency 34.3762 uM
- ALDH1A1 (aldehyde dehydrogenase 1 family member A1): Potency 12.5893 uM; Potency 14.1254 uM; Potency 22.3872 uM
- AR (androgen receptor): Potency 26.9178 uM
- CASP3 (caspase 3)
- CBX1 (chromobox 1): Potency 22.3872 uM
- CXCL8 (C-X-C motif chemokine ligand 8): Potency 66.8242 uM
- CYP19A1 (cytochrome P450 family 19 subfamily A member 1): Potency 23.7825 uM; Potency 54.4827 uM
- CYP1A2 (cytochrome P450 family 1 subfamily A member 2)
- CYP2C19 (cytochrome P450 family 2 subfamily C member 19): Potency 7.9433 uM
- CYP2C9 (cytochrome P450 family 2 subfamily C member 9): Potency 3.9811 uM; Potency 7.9433 uM
- CYP2D6 (cytochrome P450 family 2 subfamily D member 6 (gene/pseudogene)): Potency 12.5893 uM; Potency 31.6228 uM
- CYP3A4 (cytochrome P450 family 3 subfamily A member 4): Potency 10.0 uM
- EHMT2 (euchromatic histone lysine methyltransferase 2): Potency 1.6834 uM; Potency 8.9125 uM
- ESR1 (estrogen receptor 1): Potency 1.7229 uM; Potency 5.3242 uM; Potency 6.0262 uM; Ratio Potency (uM) 7.59203 uM
- FEN1 (flap structure-specific endonuclease 1): Potency 15.003 uM; Potency 39.8107 uM
- KCNQ1 (potassium voltage-gated channel subfamily Q member 1)
- MAPT (microtubule associated protein tau): Potency 8.9125 uM; Potency 10.0 uM
- MPHOSPH8 (M-phase phosphoprotein 8): Potency 10.6213 uM
- NFE2L2 (NFE2 like bZIP transcription factor 2): Potency 4.2292 uM; Potency 9.6885 uM; Ratio Potency (uM) 10.4614 uM; Potency 18.8336 uM
- NR1H4 (nuclear receptor subfamily 1 group H member 4)
- NR3C1 (nuclear receptor subfamily 3 group C member 1)
- PIM1 (Pim-1 proto-oncogene, serine/threonine kinase)
- PIM2 (Pim-2 proto-oncogene, serine/threonine kinase)
- PLA2G7 (phospholipase A2 group VII)
- POLB (DNA polymerase beta): Potency 11.2202 uM
- PPARG (peroxisome proliferator activated receptor gamma)
- SENP6 (SUMO specific peptidase 6)
- SENP7 (SUMO specific peptidase 7)
- SENP8 (SUMO peptidase family member, NEDD8 specific)
- TDP1 (tyrosyl-DNA phosphodiesterase 1): Potency 18.3564 uM; Potency 21.136 uM
- THPO (thrombopoietin): Potency 12.5893 uM
